Signature: Breast_Hedenfalk03_22genes_up_subsetBRCAx
Species: Homo sapiens
Database: GeneSigDB
Description: Up-regulated in one group (A) of BRCAx tumors (familial non-BRCA1/BRCA2 breast cancer)  compared to a second BRCAx group (B)
Tissue: Breast
Study organism: Human
Platform: Custom cDNA Array
Source paper: PMID 12610208, Figure1-11

Genes (21):
ACTC1 ADAM11 ADNP APOBEC3B ATP5F1B COL6A2 CYP1A1 JUNB KDM6A MCF2 PNOC RPL15 RPL19 RPL31 RPP30 RPS13 RPS4X RPS5 SPRY1 TANK UBA52
